maltotriose
Homo sapiens, DSigDB

Evidence: PubChem bioassay activity

Targets (2):
- AR (androgen receptor): Potency 1.6785 uM; Potency 7.5624 uM; Ratio Potency (uM) 8.81713 uM
- ESR1 (estrogen receptor 1): Potency 26.6032 uM
